Organism: Gallus gallus
Source: Gene Ontology annotations
Aspect: biological process
Evidence codes: IBA biological aspect of ancestor; IEA electronic annotation; ISS sequence or structural similarity

Genes annotated directly (5):
- CPEB1 (cytoplasmic polyadenylation element binding protein 1): involved in, IBA
- CPEB2 (cytoplasmic polyadenylation element binding protein 2): involved in, IBA; IEA
- CPEB3 (cytoplasmic polyadenylation element binding protein 3): involved in, IBA
- CPEB4 (cytoplasmic polyadenylation element binding protein 4): involved in, IBA
- RBM24 (RNA binding motif protein 24): involved in, ISS

Genes annotated directly: involved in, IEA (5):
- ALKBH3 (alkB homolog 3, alpha-ketoglutaratedependent dioxygenase)
- UNK (unk zinc finger)
- EIF2AK2 (eukaryotic translation initiation factor 2 alpha kinase 2)
- PARP16 (poly(ADP-ribose) polymerase family member 16)
- NMNAT2 (nicotinamide nucleotide adenylyltransferase 2)

Further genes annotated to more specific terms (3):
- DAP (death associated protein)
- HABP4 (hyaluronan binding protein 4)
- SERBP1 (SERPINE1 mRNA binding protein 1)

GO term: negative regulation of cytoplasmic translation
Any process that stops, prevents or reduces the frequency, rate or extent of cytoplasmic translation.
Identifier: GO:2000766
Parent terms: is a negative regulation of translation; is a regulation of cytoplasmic translation
Regulates: negatively regulates cytoplasmic translation
Child terms with annotated genes: cytosolic ribosome hibernation (3)
